Mads-box transcription factors (MADSTF)
Drosophila melanogaster, FlyBase gene groups

Identifier: FBgg0000753
Parent terms: subgroup of Transcription factors (TFS)

Members (2):
- bs (blistered)
- Mef2 (Myocyte enhancer factor 2)
